DMRT3 (doublesex and mab-3 related transcription factor 3)
Homo sapiens, ChEA3 tissue library, cervix

Content: genes co-expressed with the factor in samples of this tissue

Co-expressed genes (300):
SAP18P2 U82671.8 OR6P1 AC083760.1 AC017081.2 FSHB RP11-334E6.4 AC008984.6 UTS2R TMEM174 AC034198.7 MTND5P33 AC004692.5 SPATA45 CCND3P1 RP11-93L14.1 AC068724.1 MYH6 SMPD4P2 RP11-725G5.3 HS3ST6 RP11-640N20.1 RP11-311H10.7 PHOSPHO1 CTD-2134P3.2
RP11-472G23.3 DNTT PPBPP2 ZP2 CTD-3057O21.1 PSMC1P12 RP1-159M24.1 HMGN1P38 RP11-614F17.1 HMGA1P3 PPIAP10 CTAG1B TRGV10 IGHV3-41 AC003005.4 OTOS RP13-685P2.8 SLX9P3 UPF3AP1 UGT1A10 RNPS1P1 RP5-862P8.3 AC018755.16 RPS2P7 RP11-357K9.2
RS1 MT-CO3 CTD-2200P10.1 RP11-421N8.1 RP11-537H15.4 CTAG1A CHCHD10 TCP10L2 RP11-226L15.1 RP13-672B3.2 GATA5 FITM1 PAFAH1B3 CTAG2 BCRP7 DCAF8L2 RPS26P15 AC016629.7 RPS26P47 KRTAP3-1 NRTN RPS26P31 MAGEB6 GFY MCCD1P2
GFRA3 POLR2F MRPL41 RPS15 GSTA3 NCF1C C22orf42 C5orf47 PGLYRP1 CTXN1 MEP1B CPLX1 RBP2 MTND5P1 RP3-407E4.4 RP1-130H16.18 PTTG1P1 RP11-424E7.3 NDUFB10 SHD RP11-638I8.1 COX5B CSAG1 PRR7 SPATA31F3
TNNC2 TRGV9 DLX3 RP11-885L14.1 AC010900.2 ARSF NKX2-8 HMGB3P7 JOSD2 PAGE1 AC129492.1 MIR1199 A3GALT2 IGHVII-44-2 SNRNP25 RP11-736N17.11 SNCG RP1-159A19.3 CTD-3148I10.9 RP11-342M3.2 AP000275.65 LRRC26 FAM181A NME4 TRIR
CYCSP6 MRPL17 PRRX2 SDF2L1 JPT1 LIN7B CLPP MRPS12 CLDND2 RPS26P8 RTN4RL1 MRPL12 PFDN6 ALKBH7 ATP5MF RPL12P18 S1PR5 DNPH1 NMRAL1 TMEM160 EMC6 EFNA2 FLYWCH2 BCRP6 PIN1
ETV2 TMEM253 CPA5 MIEN1 AC138028.1 PCBD1 ZSCAN5B OR2S1P AF277315.13 KLF18 MRPS21 TEKT5 HPD PDF GJD3 SNRPD2 RPS2P55 F7 FBXL16 RP11-713H12.1 CCDC85B EDF1 NRGN AC016734.2 BPIFA4P
TXN2 RP11-121C6.4 MRPL34 ROM1 FAM78A MT1DP NTHL1 RPS26P11 C19orf81 MRPL4 USP9YP4 NDUFA3 TRAPPC1 RP11-451H23.1 HSPB7 CTD-2008P7.6 RP1-300I2.2 NKX2-1 PPM1J TBCB MPV17L2 RPRM AC104532.2 CALR4P MRPS15
POLR2L RTN4R AC079250.1 RPL14P1 BCL7C PPDPF MRPS34 FOXO6 RP11-475I24.7 ELOB TNRC18P2 C1orf53 SYCE3 TECRP1 TMEM270 OR13H1 PRR36 GALR2 PIERCE1 LAGE3 STRA13 BCL2L12 NAA38 SOX18 KREMEN2
ENTPD2 LSM10 MADCAM1 RRAS MICOS13 ZNF837 C19orf53 SLC39A3 MRPL23 GP1BB TBCC SPDYC FAM234A DDC SYNGR3 ASPHD1 BCAT2 RP11-543B16.2 RP11-834C11.12 MT-ND3 GADD45GIP1 NME3 TSR3 COPE H1-9P
GCGR ORAI1 RNASEK MRPL2 CTU1 TEKT4P2 DCXR SAC3D1 GET3 NDUFAF3 GAMT CTD-2021A8.3 MAGEA12 ENO1P4 NDUFB4 GPER1 ECI1 MRPL16 CLTB CITED2 GLI1 TCP10L3 RBPMS2 TUSC2 KIF12
CALY RPL36 ASB5 SGCA EXOSC4 CXorf58 ATF5 CA11 RP11-723O4.6 DLL3 SIGMAR1 NICOL1 CCDC124 RP11-887P2.3 KCNH4 AP2S1 AP1M2 STX10 RTL8C REEP6 RP11-356I18.1 EGLN1P1 OGDHL PNKD TMEM177
